# autosomal recessive nonsyndromic deafness 63

Organism: Homo sapiens
Source: Rat Genome Database disease ontology annotations
Evidence codes: EXP inferred from experiment; IAGP association of genotype and phenotype; ISS sequence or structural similarity

An autosomal recessive nonsyndromic deafness that is characterized by prelingual onset with severe to profound, stable hearing loss and has material basis in mutation in the LRTOMT gene on chromosome 11q13.

Genes annotated directly (1):
- LRTOMT (leucine rich transmembrane and O-methyltransferase domain containing): EXP from CTD; IAGP from ClinVar; IAGP from OMIM; 1 more

Identifier: DOID:0110515
Synonyms: autosomal recessive deafness 63; AUTOSOMAL RECESSIVE NONSYNDROMIC HEARING LOSS 63; DFNB63; LRTOMT-RELATED CONDITION; LRTOMT-RELATED DISORDERS
Parent terms: is a autosomal recessive nonsyndromic deafness
